Organism: Candida tropicalis MYA-3404
Source: Gene Ontology annotations
Aspect: biological process
Evidence codes: IEA electronic annotation

Genes annotated directly (3):
- PPR1 (Ppr1p): acts upstream of or within, IEA
- CTRG_01131 (allantoicase): acts upstream of or within, IEA
- CTRG_00273 (ureidoglycolate hydrolase): acts upstream of or within, IEA

GO term: allantoin catabolic process
The chemical reactions and pathways resulting in the breakdown of allantoin, (2,5-dioxo-4-imidazolidinyl)urea.
Identifier: GO:0000256
Synonyms: allantoin assimilation; allantoin breakdown; allantoin catabolism; allantoin degradation
Parent terms: is a allantoin metabolic process; is a catabolic process
